Organism: Danio rerio
Source: Gene Ontology annotations
Aspect: molecular function
Evidence codes: IBA biological aspect of ancestor; IDA direct assay; IEA electronic annotation; ISS sequence or structural similarity

Genes annotated directly (8):
- ciapin1 (cytokine induced apoptosis inhibitor 1): enables, ISS; IEA
- cisd2: enables, IEA; ISS; IBA
- glrx2 (glutaredoxin 2): enables, IDA PMID:23756812
- isca1 (iron-sulfur cluster assembly 1): enables, IBA
- isca2 (iron-sulfur cluster assembly 2): enables, IBA
- iscub (iron-sulfur cluster assembly enzyme b): enables, IBA
- sdhb: enables, IEA; ISS
- slc25a39 (solute carrier family 25 member 39): enables, ISS

Genes annotated directly: enables, IEA (10):
aifm3, aifm4, aifm5, cmah, fdx1, fdx1b, fdx2, si:ch73-314g15.3, xdh, zgc:92275

GO term: 2 iron, 2 sulfur cluster binding
Binding to a 2 iron, 2 sulfur (2Fe-2S) cluster; this cluster consists of two iron atoms, with two inorganic sulfur atoms found between the irons and acting as bridging ligands.
Identifier: GO:0051537
Synonyms: 2 Fe 2 S cluster binding; 2 iron, 2 sulphur cluster binding; 2Fe-2S cluster binding; diiron disulfide cluster binding; diiron disulphide cluster binding; iron-sulfur cluster 2Fe-2S binding
Parent terms: is a iron-sulfur cluster binding
